# mRNA 5'-cap (guanine-N7-)-methyltransferase activity

Organism: Saccharomyces cerevisiae S288C
Source: Gene Ontology annotations
Aspect: molecular function
Evidence codes: IBA biological aspect of ancestor; IDA direct assay; IEA electronic annotation

Catalysis of the reaction: S-adenosyl-L-methionine + G(5')pppR-RNA = S-adenosyl-L-homocysteine + m7G(5')pppR-RNA. m7G(5')pppR-RNA is mRNA containing an N7-methylguanine cap; R may be guanosine or adenosine.

Genes annotated directly (1):
- ABD1 (mRNA (guanine-N7)-methyltransferase): enables, IDA PMID:7623811; IEA; IBA

Identifier: GO:0004482
Parent terms: is a N-methyltransferase activity; is a mRNA methyltransferase activity
